GO0016327 apicolateral plasma membrane
Mus musculus, miEAA, miRWalk GO mature

microRNAs (11):
- mmu-miR-136-5p
- mmu-miR-149-5p
- mmu-miR-190a-5p
- mmu-miR-194-5p
- mmu-miR-19b-3p
- mmu-miR-301b-3p
- mmu-miR-324-3p
- mmu-miR-340-5p
- mmu-miR-362-5p
- mmu-miR-541-5p
- mmu-miR-7b-5p
